BATF2 (basic leucine zipper ATF-like transcription factor 2)
Homo sapiens, ChEA3 tissue library, heart

Content: genes co-expressed with the factor in samples of this tissue

Co-expressed genes (300):
CD247, FAM81B, CD3E, COX7A1, IL2RB, RP11-793H13.10, CRHR2, VWA3A, SKAP1, ANGPTL5, DPEP2, NPM2, HCST, ZMYND15, CNTN2, PMF1-BGLAP, CATSPER3, PARD6A, MTMR14, COX7A2, CEACAM21, ASIP, EAF2, IGLV8-61, IGHV5-51,
C8G, IL34, AQP7P3, MAP7D1, TREM2, RP1-101G11.2, PSME1, TSEN2P1, PFN4, NOX3, KIF19, TSKS, CRTAM, ETFDH, MTIF3, LY86, AC002985.3, MYL2, UQCRC1, SLC25A3, LYG1, ZFP91-CNTF, VIP, CFAP161, ZHX1-C8orf76,
ZNF622, INMT-MINDY4, CHURC1-FNTB, EIF1, AC008074.1, EHF, PRRG2, WASHC3, ZIM2, RP11-1012A1.4, FLT3LG, REM1, TMEM63C, FAM149A, SPMIP6, CES1P1, FGD3, FCRL1, PPP1R36, MRPS15, RP5-874C20.8, WDR49, UBE2M, SLC15A3, C10orf95,
MCF2, RASGRP4, SNCG, UQCR10, DCAF6, AQP7P2, IL36R, ARPC4-TTLL3, IL20RA, TYROBP, LHX9, RAP1A, RUNDC3B, CTD-2027I19.2, GFAP, ADAMTS7P1, RASAL3, GLT1D1, CD81, ALOX15B, SHLD1, CRACDL, MPL, EXOC3L4, AGMO,
MAEL, ASB14, ABCC8, KLHDC1, TBC1D10C, CAPN14, P2RX5, ZCWPW1, PLA2G12B, MAT2B, LRRC23, CCDC62, CD79B, MAPKAPK3, AURKC, BOLA3, RP11-343C2.11, PEX11G, KIF17, SH2D2A, MUSK, CALCR, KRABD1, IL18RAP, CXCL10,
TRIM63, IFI27, ACTN2, MRPS22, CCDC158, ACADVL, EFHB, HLA-DRB1, SLC17A7, RBAK-RBAKDN, TSNAXIP1, PNPLA4, GET3, GATD3, C1orf54, C11orf52, S100A2, FABP4, KHK, ZNF34, GFRA3, RAD51C, SLC49A3, LIMCH1, HDDC2,
CCDC47, HERC6, ZFP69, MRPL53, SPAG7, CAST, LRP5L, KLHDC9, UCP1, CLGN, PSAP, ELL3, NUDT6, NMNAT3, FAM13C, KIF25, DTX2P1, THSD7B, HEXIM2, RAPSN, DHRS12, ATOX1, ZFYVE21, CSDE1, RBM34,
INTS9, VAV1, RNASEH2B, AIFM1, ASIC4, SCGB2B2, SGK2, VDAC3, BST2, TNNT2, ZNF653, CA9, CRYZ, TSPAN1, PTCD3, ZNF76, AQP7P4, MBD2, NPY5R, MRPL47, MAPKAPK2, GFRA2, PRDX5, CCDC167, ZNF222,
CCDC61, TTC16, OCEL1, IL15, CHURC1, SLC15A1, NOP10, CTSF, PARVG, FBXL5, CCDC159, MAGOH, DSG1, TRIP10, EPHX2, FOLR2, THYN1, TRAPPC13, PRIMPOL, WSCD2, AOAH, RNF130, LRRC34, MIR1199, HAVCR2,
IFT54, PSMB7, LIPT2, MYO1G, OPTN, DNAAF11, PEX3, TDRD1, POMGNT1, PCDH19, TRMT61B, TRDN, SEPTIN4, MRPS10, SPTBN4, ASB9, TTC21A, JAML, ABI3, PSEN2, MAMSTR, RPGRIP1, DECR1, NUBP1, HLA-DRB5,
STX4, MTM1, GMPR, ZNF576, ARHGAP25, SCNN1D, CYP7B1, GDPD1, TDRD7, ALKAL2, TOR1AIP1, ACBD4, ARHGAP9, SLC44A3, PTPN7, EIF2B3, UBE2F, MLH1, NFKB1, BECN1, LARP7, TRIM21, NFKBIA, SNHG28, NSMCE2,
DGLUCY, UFSP2, ZNF18, PIWIL4, SLC37A1, AIMP1, DNAJA2, SLC25A12, RP11-762I7.5, CXCL3, MPP1, NRIP2, ENPP5, ACP5, RP11-468E2.4, ZNF846, ZNF670, AC007192.4, AC084219.2, NCAPH2, NDUFV2, ANKDD1A, RWDD3, SELP, GRIN2C
